IP6K1 (Homo sapiens): relations recorded in MSigDB transcription factor motif sets

IP6K1 has its expression controlled by ESR1; FOXO4; MAX; MYC; SRF.